Organism: Rattus norvegicus
Source: Rat Genome Database disease ontology annotations (part 1 of 2)
Evidence codes: EXP inferred from experiment; IAGP association of genotype and phenotype; IDA direct assay; IEP expression pattern; IMP mutant phenotype; ISO sequence orthology; ISS sequence or structural similarity

Genes annotated directly (607):
- Aanat (aralkylamine N-acetyltransferase): IDA PMID:16441550
- Abca1: ISO from ClinVar PMID:28492532 | onset, ISO PMID:18003760
- Abcb1a: ISO PMID:19470683
- Abcc2: IEP PMID:15319330; IEP PMID:25152023; ISO PMID:18189363
- Abcc8: ISO from OMIM; ISO from ClinVar PMID:10194514; ISO from ClinVar PMID:10202168; 9 more | susceptibility, ISO PMID:15579791; ISO PMID:18346985
- Abcg2: IEP PMID:25152023
- Acads: ISO from ClinVar PMID:18523805
- Ace (angiotensin I converting enzyme): ISO from GAD PMID:15118671 | susceptibility, ISO PMID:24452036
- Acot2: IDA PMID:16979414
- Acp1: ISO PMID:15281007
- Ada: ISO PMID:15168879
- Adam17: ISO PMID:19581416; ISO PMID:19633828
- Adamts9: ISO from CTD PMID:18372903
- Adcy3: ISO PMID:29311636
- Adcy5: IEP PMID:12607610; ISO from CTD PMID:20081858
- Adipoq: IEP PMID:21155820; ISO from CTD PMID:12114044; ISO PMID:16822679; 5 more
- Adipor2: ISO PMID:18075289; ISO PMID:18363889; ISO PMID:18548168
- Adm: ISO PMID:17557032
- Adra2a: IEP PMID:19965390 | susceptibility, ISO PMID:19965390
- Adra2b: ISO PMID:17277585 | onset, ISO PMID:17039423
- Adrb2: ISO from GAD PMID:15118671
- Adrb3: onset, ISO PMID:16444766 | susceptibility, ISO PMID:17727676
- Agap2 (ArfGAP with GTPase domain, ankyrin repeat and PH domain 2): ISO PMID:20068140
- Ager: IDA PMID:19735169; IEP PMID:23403079; ISO PMID:11884895; 1 more | treatment, ISO PMID:23630304
- Agrn: ISO from ClinVar PMID:28492532
- Agrp: IEP PMID:18001323; ISO PMID:11554767
- Agt: ISO PMID:17170378
- Agtr2: IEP PMID:18463192
- Ahi1: ISO PMID:20045148; ISO from ClinVar PMID:28492532
- Ahsg: ISO PMID:18633113 | susceptibility, ISO PMID:18316360
- Ak1: IEP PMID:20127051
- Akr1b1: susceptibility, ISO PMID:15569136
- Akt1: IDA PMID:19052261; ISO PMID:19289493; ISO from CTD PMID:31626838 | treatment, IEP PMID:24735788
- Akt2: ISO from CTD; ISO from OMIM; ISO PMID:11387480; 6 more
- Aldh2: ISO PMID:15563966
- Aldob: IDA PMID:19106228; IEP PMID:19106228; ISO PMID:12646233
- Alms1: ISO from ClinVar PMID:22876109
- Alox12 (arachidonate 12-lipoxygenase, 12S type): ISO PMID:9500559
- Angpt2: ISO PMID:15823283
- Angptl3: ISO PMID:15094378
- Ankrd23: IEP PMID:12456686
- Aoc3: IDA PMID:12663473; ISO PMID:14656718; ISO PMID:19336232
- Ap3s2: ISO from CTD PMID:21874001
- Apc: ISO from ClinVar PMID:1316610
- Apln: ISO PMID:18484561
- Aplnr: ISO PMID:17692936
- Apoa1: ISO PMID:18079481; ISO from ClinVar PMID:25741868; ISO PMID:9649952
- Apoa2: ISO PMID:19817643; ISO PMID:9649952
- Apoa5: ISO PMID:16039297; ISO PMID:17548321
- Apob: ISO PMID:18945923; ISO from ClinVar PMID:26467025 | treatment, ISO PMID:15161783
- Apoc1: ISO PMID:3757210
- Apoc2 (apolipoprotein C2): ISO PMID:12733353; ISO PMID:3757210
- Apod: ISO PMID:15369805; ISO PMID:7895459
- Apoe (apolipoprotein E): ISO from ClinVar; ISO from GAD PMID:15118671; ISO PMID:18950899
- Apoh: ISO PMID:16126948
- Apom: susceptibility, ISO PMID:16572495
- Aqp7: ISO PMID:29783856
- Arnt: ISO PMID:16096055
- Arrb2: treatment, IEP PMID:24337852
- Arx: IEP PMID:16772326
- Asip: ISO PMID:14633851; ISO from CTD PMID:8146154; ISS from MouseDO
- Asl: ISO PMID:16121806
- Atf3: ISO from CTD PMID:16123366
- Atm: ISO from ClinVar PMID:17344846
- Atp2a1: IEP PMID:22009485
- Atp2a2: IDA PMID:27222135; IEP PMID:21216827; IEP PMID:22009485; 1 more
- Atp2a3 (ATPase sarcoplasmic/endoplasmic reticulum Ca2+ transporting 3): ISO from CTD PMID:16123366
- Atp5f1b: IEP PMID:21117707
- Auts2: ISO from CTD PMID:30718926
- Avp: IEP PMID:17940875
- Axl: ISO PMID:10528229
- B2m: ISO PMID:15127324
- Bace2: treatment, ISO PMID:28337562
- Bad (BCL2-associated agonist of cell death): IEP PMID:23032698
- Bax: ISO from CTD PMID:31626838 | treatment, IEP PMID:22543177
- Bbs1: ISO from ClinVar PMID:25741868
- Bche: ISO from GAD PMID:15118671; ISO PMID:16442234 | susceptibility, ISO PMID:11793025
- Bcl2: IEP PMID:23032698; ISO from CTD PMID:16959961
- Bcl2l1: ISO from CTD PMID:16959961
- Bcl2l11: ISO from CTD PMID:28869590
- Bdnf: ISO PMID:17151862
- Becn1: treatment, IEP PMID:21820301
- Bglap: ISO PMID:15747054
- Bhmt: ISO from CTD PMID:23665415
- Bmal2: ISO PMID:17728404
- Braf: ISO from CTD PMID:28869590
- Brca2: ISO from ClinVar PMID:25741868
- Btc: ISO PMID:16306376 | susceptibility, ISO PMID:15793259
- Btd: ISO from ClinVar PMID:10206677
- C12h12orf43: ISO from ClinVar PMID:25057215
- C2cd4a: ISO from CTD PMID:20818381
- C2cd4b: ISO from CTD PMID:20818381
- C3: ISO from CTD PMID:20504758
- Cacna1d: ISO PMID:23229155 | susceptibility, ISO PMID:23229155
- Cadm2 (cell adhesion molecule 2): ISO PMID:28401323
- Calca: IEP PMID:17151309; ISO PMID:19816194
- Calm1: IEP PMID:21216827
- Capn10: IAGP PMID:14658759; IEP PMID:14646187; ISO PMID:16721485; 5 more
- Cartpt: IEP PMID:16443761; ISO PMID:27338624
- Casp12: IEP PMID:23032698
- Casp3: ISO from CTD PMID:15531508; ISO PMID:19100955
- Casp7: IEP PMID:23032698
- Casp8 (caspase 8): ISO from CTD PMID:15531508; ISO PMID:17563067
- Casp9: ISO PMID:16038259
- Casq1: ISO PMID:15561962; ISO PMID:15561963; ISO PMID:18269685
- Cat: ISO PMID:12357295; ISO from CTD PMID:15111504
- Cbs (cystathionine beta synthase): ISO from CTD PMID:23665415
- Ccdc78: ISO from ClinVar PMID:25741868
- Ccdc92: ISO from CTD PMID:28869590
- Cckar: IAGP PMID:16815799
- Ccl2: IEP PMID:18388116 | treatment, IEP PMID:25899686
- Ccl5: ISO PMID:17966842
- Ccn2: IEP PMID:19902320
- Ccnd2: ISO from CTD PMID:24464100
- Ccr2: ISO PMID:16631114
- Ccr5: ISO PMID:17966842 | treatment, IEP PMID:23063706
- Cd36: IEP PMID:17127041; ISO PMID:12479587; ISO PMID:15221799; 5 more | severity, ISO PMID:16911630
- Cd38: IEP PMID:7669044; ISO PMID:12242463; ISO PMID:9754820
- Cd40lg: ISO PMID:16423632; ISO PMID:19280268
- Cdk4: ISO PMID:18678431
- Cdkal1: ISO from CTD PMID:17460697; ISO PMID:18633108; ISO PMID:18991055; 2 more
- Cdo1: ISO from CTD PMID:23665415
- Cel: ISO PMID:16369531; ISO from ClinVar PMID:25741868
- Cep290: ISO from ClinVar PMID:25741868
- Chek2: ISO from ClinVar PMID:10617473
- Chi3l1: ISO PMID:21143859
- Cisd2 (CDGSH iron sulfur domain 2): ISO from CTD PMID:28869590
- Clcn1: ISO from ClinVar PMID:10737121
- Clps: susceptibility, ISO PMID:16189801
- Cmip: ISO from CTD PMID:28869590
- Cnksr2: ISO from CTD PMID:30718926
- Cnr1: ISO PMID:18678611
- Col11a1: ISO from ClinVar PMID:28492532
- Col3a1: IEP PMID:20836762
- Col5a1: ISO from ClinVar PMID:25741868
- Cp: ISO PMID:19834873
- Cpb2: ISO PMID:11836301
- Cpe: ISO PMID:23776430 | onset, ISO PMID:11462236
- Cpt1a: IEP PMID:19553925; ISO from CTD PMID:16123366
- Crem: IEP PMID:16772326
- Crhr1: IEP PMID:20472052
- Crp: ISO PMID:16764962
- Crtc2: IMP PMID:23595987 | treatment, IMP PMID:19706791
- Cst3: ISO PMID:19887833
- Ctnna1: ISO from ClinVar PMID:28492532
- Ctsb: ISO PMID:19367387
- Ctsl: ISO PMID:19074676 | susceptibility, ISO PMID:12941783
- Ctss: ISO PMID:33062070
- Cxcl10: ISO PMID:19187771
- Cxcl12: ISO PMID:18451752
- Cyb5r4: ISO PMID:15504981; ISS from MouseDO
- Cyba: ISO from CTD PMID:15531508
- Cyp11a1: IEP PMID:18481435
- Cyp11b2: ISO PMID:18771471
- Cyp11b3: ISO PMID:18771471
- Cyp1a1: ISO PMID:11996959
- Cyp1a2: ISO from CTD PMID:22244987
- Cyp2c6: treatment, IEP PMID:32742601
- Cyp2e1 (cytochrome P450, family 2, subfamily e, polypeptide 1): IEP PMID:10049703; ISO PMID:10679205; ISO PMID:12534643
- Cyp3a2 (cytochrome P450, family 3, subfamily a, polypeptide 2): EXP from CTD PMID:22244987
- Cyp3a23-3a1: EXP from CTD PMID:22244987
- Dag1: IEP PMID:16323284
- Dcn: ISO PMID:18414424
- Dcx: IEP PMID:18982449
- Defb1 (defensin beta 1): IEP PMID:14521940
- Dgkd (diacylglycerol kinase, delta): ISO from CTD PMID:30718926
- Dkc1 (dyskerin pseudouridine synthase 1): ISO from ClinVar PMID:25741868
- Dnm1l: treatment, IEP PMID:21820301
- Dnmt1: IEP PMID:21818837
- Dpp4: ISO PMID:19705345
- Drd2: ISO PMID:18834717
- Dsp (desmoplakin): ISO from ClinVar PMID:25741868
- Ece1: ISO from CTD PMID:16387788
- Edn1: IEP PMID:19286964; ISO from CTD PMID:16387788; ISO PMID:19581418
- Ednra: IEP PMID:19286964; ISO from CTD PMID:16387788
- Ednrb: IDA PMID:19286964; ISO from CTD PMID:16387788
- Egfr: ISO from CTD PMID:22238402
- Eif3f: IEP PMID:12875716
- Enpp1: ISO from CTD; ISO from ClinVar PMID:10480624; ISO PMID:16025115 | susceptibility, ISO from OMIM
- Ep300: ISO PMID:23737551
- Epas1: IEP PMID:17914354
- Epc2: ISO from CTD PMID:30718926
- Epo: ISO PMID:16911620; ISO PMID:16936148
- Esr1: ISO PMID:17097034; ISO PMID:18854778
- Ets1: ISO PMID:19225563; ISO from CTD PMID:30718926
- Ext2: ISO from ClinVar PMID:25741868
- F12: ISO PMID:7974333
- F2: ISO PMID:17971179; ISO PMID:18487475
- F3: ISO PMID:17785358
- F7: IDA PMID:14614217; ISO PMID:11689270; ISO PMID:15860378; 2 more | susceptibility, ISO PMID:10332679
- F8: ISO PMID:7974333
- F9: ISO PMID:7974333
- Fabp2: ISO from ClinVar PMID:25741868
- Fabp3: susceptibility, ISO PMID:12872269
- Fam234a (family with sequence similarity 234, member A): ISO from CTD PMID:28869590
- Fancg (FA complementation group G): ISO from ClinVar PMID:25741868
- Fas: ISO from CTD PMID:16123366
- Faslg: ISO PMID:16691186
- Fbn1 (fibrillin 1): IEP PMID:20836762
- Ffar1: ISO PMID:19758793 | ameliorates, ISO PMID:19401434
- Fga: ISO PMID:7974333
- Fgb: ISO PMID:7974333
- Fgf2: ISO PMID:18279437
- Fgf21: ISO from CTD PMID:26797127 | treatment, ISO PMID:21293445
- Fgfr1: ISO PMID:22174314
- Fgg: ISO PMID:7974333
- Fkrp: ISO from ClinVar PMID:28492532
- Flt1 (Fms related receptor tyrosine kinase 1): ISO PMID:17823371
- Foxa2: IEP PMID:16772326; ISO PMID:11043867; ISO PMID:18797817
- Foxc2: ISO PMID:15523639
- Foxo1: ISO PMID:22417654 | treatment, ISO PMID:20736318
- Frzb: ISO PMID:28240822
- Fto: IEP PMID:25303482; ISO PMID:21294771; ISO from CTD PMID:23104008; 2 more | susceptibility, ISO PMID:29154870
- Fuca1: ISO PMID:16176171
- Fxn: ISO PMID:9588463
- G6pc1: IDA PMID:16396963; ISO PMID:10866049; ISO PMID:8865366
- G6pd: ISO PMID:12853069
- Gal: ISO PMID:15735230
- Gapdh (glyceraldehyde-3-phosphate dehydrogenase): ISO PMID:28258188
- Gcg: ISO from CTD PMID:23466488
- Gcgr: ISO PMID:7773293
- Gch1: ISO PMID:25369080
- Gck: IDA PMID:15138155; ISO from OMIM; ISO from ClinVar PMID:10426385; 4 more | treatment, IDA PMID:22234649
- Gckr (glucokinase regulator): ISO PMID:11473043; ISO PMID:18556336; ISO PMID:19241058; 2 more
- Gclc: ISO from CTD PMID:32715377
- Gclm: ISO from CTD PMID:32715377
- Gfpt1: ISO PMID:17574229
- Gfpt2: susceptibility, ISO PMID:14764791
- Ggt1: ISO PMID:19936701
- Gh1: treatment, IEP PMID:26379831
- Ghr: ISO PMID:17537658
- Ghrl: susceptibility, ISO PMID:18848536
- Gip: IDA PMID:19056762; ISO PMID:18937625; ISO PMID:19126188; 1 more
- Gipr (gastric inhibitory polypeptide receptor): IAGP PMID:11334402; ISO PMID:19386626
- Gja1: IEP PMID:21573906
- Gjb2: ISO from ClinVar PMID:10376574
- Glis3: ISO from CTD PMID:22158537; ISO from ClinVar PMID:28492532
- Glo1: ISO PMID:18413187
- Glp1r: ISO from ClinVar PMID:25741868; ISO from CTD PMID:30718926
- Gnas: ISO from ClinVar PMID:11784876
- Gnb3: ISO from CTD PMID:12511541; ISO PMID:18656447
- Gp2: ISO from CTD PMID:30718926
- Gp6: ISO PMID:33076381; ISO PMID:33859620
- Gpd2: ISO from CTD PMID:16123366; ISO from ClinVar PMID:25741868 | susceptibility, ISO from OMIM
- Gpihbp1: ISO from ClinVar PMID:21816778
- Gpt: IEP PMID:25865565
- Gpt2: IEP PMID:25865565
- Gpx1: ISO from CTD PMID:16123366
- Gpx3: ISO PMID:18936159 | treatment, ISO PMID:24102912
- Grb14: ISO from CTD PMID:21874001 | susceptibility, ISO PMID:27281273
- Grin3a: treatment, IEP PMID:38028990
- Gsk3b: ISO PMID:20821187 | treatment, IEP PMID:27164497
- Gstm1: ISO from CTD PMID:22652274 | susceptibility, ISO PMID:17979505; ISO PMID:20739761
- Gstp1: susceptibility, ISO PMID:20739761
- Gstt1 (glutathione S-transferase theta 1): susceptibility, ISO PMID:17979505
- H19: sexual dimorphism, ISO PMID:33116722
- H1f4 (H1.4 linker histone, cluster member): ISO from ClinVar PMID:23945933
- Hba-a1: ISO from CTD PMID:16632892
- Hbb-b1: ISO PMID:36743921 | treatment, IDA PMID:29342984; ISO PMID:19885177
- Hdac1: ISO PMID:19553350
- Hdac2: ISO PMID:19553350
- Hectd4 (HECT domain E3 ubiquitin protein ligase 4): ISO from CTD PMID:35713687
- Hfe: ISO PMID:30291871 | susceptibility, ISO PMID:20097100
- Hhex: ISO from CTD PMID:23104008
- Hif1a: IEP PMID:12234789; IEP PMID:17914354; ISO PMID:23244125 | susceptibility, ISO PMID:16046581
- Hk1: ISO from CTD PMID:16123366
- Hk2 (hexokinase 2): ISO PMID:11319725; ISO PMID:7813813
- Hmg20a (high mobility group 20A): ISO from CTD PMID:21874001
- Hmga1: ISO from ClinVar; ISO from CTD PMID:23512162; ISS from MouseDO | susceptibility, ISO from OMIM
- Hmgcr: IMP PMID:15312879; ISO PMID:17870053
- Hmox1 (heme oxygenase 1): ISO from CTD PMID:12136229; ISO PMID:17991645 | treatment, IEP PMID:23731386
- Hnf1a: IEP PMID:16772326; ISO from OMIM; ISO from ClinVar PMID:10027594; 5 more | onset, ISO PMID:18003757; ISO PMID:27087001 | susceptibility, ISO PMID:18332101; ISO PMID:20716378; ISO PMID:21208426; 1 more
- Hnf1b: ISO from OMIM; ISO from ClinVar PMID:10672455; ISO from ClinVar PMID:12148114; 2 more | susceptibility, ISO PMID:11317673
- Hnf4a: IEP PMID:19252740; ISO from OMIM; ISO from ClinVar PMID:10051618; 3 more | susceptibility, ISO PMID:18028455; ISO PMID:18332101; ISO PMID:18728231
- Hp: ISO from CTD PMID:16506275 | treatment, IEP PMID:19996384
- Hpx: ISO from CTD PMID:16506275
- Hsd11b1: IEP PMID:14697232 | susceptibility, ISO PMID:28750217
- Hsd11b2: ISO PMID:17519316
- Hsd17b3: IEP PMID:18481435
- Hsd3b1: IEP PMID:18481435
- Hsf1: ISO PMID:24496227
- Hspa1a: ISO PMID:15223990
- Hspa1b: ISO PMID:15223990
- Hspa4 (heat shock protein family A (Hsp70) member 4): ISO PMID:22349026
- Iapp: ISO from CTD PMID:16123366; ISO PMID:18641056; ISO PMID:19100955; 2 more
- Icam1: IEP PMID:20388520; ISO PMID:18299691; ISO from CTD PMID:24513509
- Id1: ISO from CTD PMID:16123366
- Ide: IAGP PMID:10958757; ISO PMID:12634421; ISO PMID:12765971; 1 more
- Ifng: ISO PMID:18852529
- Ift172: ISO from ClinVar PMID:25741868
- Ift57: ISO from ClinVar PMID:25741868
- Ift74 (intraflagellar transport 74): ISO from ClinVar PMID:25741868
- Igf1 (insulin-like growth factor 1): IEP PMID:18986336; ISO PMID:16005252
- Igf1r: IEP PMID:17476475; IEP PMID:18986336
- Igf2: IEP PMID:17476475; ISO PMID:10727441
- Igf2bp2: ISO from CTD; ISO from ClinVar | susceptibility, ISO from OMIM
- Igf2r (insulin-like growth factor 2 receptor): susceptibility, ISO PMID:16868148
- Igfbp3: ISO PMID:16005252
- Ikbkb: ISO PMID:15685173
- Il10: ISO PMID:28843383 | susceptibility, ISO PMID:19031431
- Il13ra1: ISO from CTD PMID:30718926
- Il1b: ISO PMID:28843383 | susceptibility, ISO PMID:21205020
- Il1rn: disease progression, ISO PMID:21205020 | susceptibility, ISO PMID:17069782
- Il6: IEP PMID:19084046; ISO from CTD; ISO from OMIM; 3 more
- Inppl1: ISO from CTD PMID:12086927; ISO PMID:12086927; ISO PMID:15220217
- Ins1: ISO from CTD PMID:19586609
- Ins2: ISO from CTD PMID:11522680; ISO PMID:1569197; ISO from ClinVar PMID:25741868; 2 more
- Insr (insulin receptor): IDA PMID:17050616; IEP PMID:17855644; IMP PMID:19017805; 4 more | treatment, IDA PMID:19251743; IDA PMID:23700236; ISO PMID:19224872
- Irs1 (insulin receptor substrate 1): IDA PMID:19996384; IDA PMID:22001674; ISO from CTD PMID:10430617; 5 more | susceptibility, ISO from OMIM
- Irs2 (insulin receptor substrate 2): ISO from CTD; ISO from OMIM; ISO PMID:11030756; 3 more
- Isl1: IEP PMID:30341898; ISO PMID:11978668; ISS from MouseDO
- Itga1: ISO from CTD PMID:30718926
- Itga2: ISO PMID:15025679
- Itgam: IEP PMID:21699626
- Itln1: ISO from CTD PMID:23555749
- Jade2: ISO from CTD PMID:28869590
- Jazf1: ISO from CTD PMID:18372903
- Kcnj11: IEP PMID:24681897; ISO from ClinVar PMID:10559219; ISO from ClinVar PMID:11318841; 5 more
- Kcnk16: ISO from CTD PMID:22158537
- Kcnmb1: IEP PMID:18790848
- Kcnn4: IEP PMID:21463632
- Kcnq1: ISO from CTD PMID:18711366 | susceptibility, ISO PMID:27281273
- Kcnu1: ISO from CTD PMID:28869590
- Kdr: ISO PMID:17898089
- Kif11: ISO from ClinVar PMID:25741868
- Kif6: sexual dimorphism, ISO PMID:25629058
- Kl: IEP PMID:23967103; ISO from CTD PMID:28869590
- Klf11 (KLF transcription factor 11): ISO from ClinVar PMID:15774581; ISO PMID:15774581
- Klf14: ISO from CTD PMID:29632379
- Kmt2d: ISO PMID:23826075
- Ksr2: ISO from ClinVar PMID:24209692; ISO from CTD PMID:30718926
- Lcn2: ISO PMID:19949414
- Lep: IMP PMID:19289493; ISO from CTD PMID:15070752; ISS from MouseDO | susceptibility, ISO PMID:18564365
- Lepr: IAGP PMID:16772326; IAGP PMID:23154293; IAGP PMID:32710530; 4 more | susceptibility, ISO PMID:17065694 | treatment, ISO PMID:16284652
- Lepr<fa>: IAGP PMID:16772326; IAGP PMID:23154293
- Lipc: ISO from OMIM; ISO from ClinVar PMID:12777476; ISO from CTD PMID:15126514; 1 more | susceptibility, ISO PMID:15656877
- Lipe: ISO PMID:15609025
- Lmf1: ISO from ClinVar PMID:25741868
- Lmna (lamin A/C): ISO PMID:17327437
- Lnpep: IDA PMID:16967782; ISO PMID:11701721
- Lonp1: ISO from ClinVar PMID:28492532
- Lpl: ISO from ClinVar; ISO PMID:18321693; ISO PMID:18985010; 1 more | treatment, IEP PMID:29981201
- Lrsam1: ISO from ClinVar PMID:25741868
- Lta: onset, ISO PMID:15729581
- Maea: ISO from CTD PMID:22158537

Disease: type 2 diabetes mellitus
A diabetes mellitus that is characterized by high blood sugar, insulin resistance, and relative lack of insulin.
Identifier: DOID:9352
Synonyms: adult-onset diabetes mellitus; diabetes mellitus, noninsulin-dependent, late-onset; Diabetes Mellitus, Type II; Diabetes mellitus with hyperinsulinemia; insulin-resistant diabetes mellitus; Ketosis-Resistant Diabetes Mellitus
Parent terms: is a diabetes mellitus
Child terms with annotated genes: lipoatrophic diabetes mellitus (3); diabetic angiopathy (206); Type 2 Diabetes Mellitus 5 (1); Type 2 Diabetes Mellitus 1 (3)
